# muscular dystrophy

Organism: Homo sapiens
Source: Rat Genome Database disease ontology annotations
Evidence codes: EXP inferred from experiment; IAGP association of genotype and phenotype; IEP expression pattern; ISO sequence orthology; ISS sequence or structural similarity

A myopathy is characterized by progressive skeletal muscle weakness degeneration.

Genes annotated directly (64):
- ABCC9 (ATP binding cassette subfamily C member 9): IAGP from ClinVar PMID:22608503
- ACHE (acetylcholinesterase (Yt blood group)): EXP from CTD PMID:22906800
- ACTA1 (actin alpha 1, skeletal muscle): IAGP from ClinVar PMID:10508519
- ADGRG1 (adhesion G protein-coupled receptor G1): IAGP from ClinVar PMID:15044805
- ADSS1 (adenylosuccinate synthase 1): IAGP from ClinVar PMID:25741868
- ATP7A (ATPase copper transporting alpha): IAGP from ClinVar PMID:14635105; IAGP from ClinVar PMID:25741868
- BCHE (butyrylcholinesterase): EXP from CTD PMID:22906800
- CAPN3 (calpain 3): IAGP from ClinVar PMID:15733273 | susceptibility, IAGP PMID:9150160
- CAV3 (caveolin 3): susceptibility, IAGP PMID:9537420
- CCDC174 (coiled-coil domain containing 174): IAGP from ClinVar PMID:25741868
- CHKB (choline kinase beta): IAGP PMID:21665002; ISO PMID:21750112
- COL6A1 (collagen type VI alpha 1 chain): EXP from CTD PMID:20716577
- COL6A2 (collagen type VI alpha 2 chain): IAGP from ClinVar PMID:17886299
- COL6A3 (collagen type VI alpha 3 chain): susceptibility, IAGP PMID:9536084
- CRPPA (CDP-L-ribitol pyrophosphorylase A): IAGP from ClinVar PMID:25741868
- DAG1 (dystroglycan 1): ISO PMID:11381262
- DMD (dystrophin): EXP from CTD PMID:10797403; IAGP from ClinVar; IAGP from ClinVar PMID:10465346; 8 more
- DYNC2I1 (dynein 2 intermediate chain 1): IAGP from ClinVar PMID:25741868
- DYSF (dysferlin): IAGP from ClinVar PMID:17994539; IAGP from ClinVar PMID:21522182; IAGP from ClinVar PMID:25591676; 2 more
- FA2H (fatty acid 2-hydroxylase): IAGP from ClinVar PMID:15337768
- FBN1 (fibrillin 1): IAGP from ClinVar PMID:25741868
- FGF10 (fibroblast growth factor 10): IAGP from ClinVar PMID:25741868
- FKRP (fukutin related protein): EXP from CTD PMID:29571322; IAGP PMID:11592034; ISS from MouseDO
- FKTN (fukutin): EXP from CTD PMID:16531417; IAGP PMID:19179078; IAGP PMID:19342235; 3 more
- FUS (FUS DNA/RNA binding protein): IAGP from ClinVar PMID:19251627
- GAA (alpha glucosidase): IAGP from ClinVar
- GMPPB (GDP-mannose pyrophosphorylase B): IAGP from ClinVar PMID:23768512
- HDAC4 (histone deacetylase 4): IAGP from ClinVar PMID:25741868
- LAMA2 (laminin subunit alpha 2): EXP from CTD PMID:18074402; IAGP from ClinVar; IAGP from ClinVar PMID:12601554; 2 more | susceptibility, IAGP PMID:7550355
- LAMA5 (laminin subunit alpha 5): IAGP from ClinVar PMID:25741868
- LARGE1 (LARGE xylosyl- and glucuronyltransferase 1): IAGP from ClinVar PMID:25741868; ISO PMID:11381262
- LMBRD2 (LMBR1 domain containing 2): IAGP from ClinVar PMID:25741868
- LMNA (lamin A/C): IAGP from ClinVar PMID:10080180; IAGP from ClinVar PMID:10814726; IAGP from ClinVar PMID:10939567; 3 more
- MECP2 (methyl-CpG binding protein 2): IAGP from ClinVar PMID:25741868
- MSTO1 (misato mitochondrial distribution and morphology regulator 1): IAGP from ClinVar PMID:25741868
- MYH8 (myosin heavy chain 8): IEP PMID:3513005
- MYOT (myotilin): IAGP PMID:10958653
- NEB (nebulin): IAGP from ClinVar PMID:25741868
- NF1 (neurofibromin 1): IAGP from ClinVar PMID:10712197
- PMM2 (phosphomannomutase 2): IAGP from ClinVar PMID:10386614; IAGP from ClinVar PMID:32581362
- POLG (DNA polymerase gamma, catalytic subunit): IAGP from ClinVar PMID:11555352; IAGP from ClinVar PMID:12210792
- POMGNT1 (protein O-linked mannose N-acetylglucosaminyltransferase 1 (beta 1,2-)): IAGP PMID:17030669
- POMT1 (protein O-mannosyltransferase 1): IAGP PMID:16575835
- POMT2 (protein O-mannosyltransferase 2): IAGP from ClinVar PMID:15894594; IAGP from ClinVar PMID:17634419; IAGP PMID:17634419
- PRIMA1 (proline rich membrane anchor 1): EXP from CTD PMID:22906800
- PSMB4 (proteasome 20S subunit beta 4): IAGP from ClinVar PMID:25741868
- PTEN (phosphatase and tensin homolog): treatment, ISO PMID:24789910
- PYROXD1 (pyridine nucleotide-disulphide oxidoreductase domain 1): IAGP from ClinVar PMID:25741868
- RYR1 (ryanodine receptor 1): IAGP from ClinVar PMID:17033962; IAGP from ClinVar PMID:18813041; IAGP from ClinVar PMID:23826317; 2 more
- SAMD9 (sterile alpha motif domain containing 9): IAGP from ClinVar PMID:25741868
- SELENON (selenoprotein N): EXP from CTD PMID:17123513; IAGP from ClinVar PMID:16199547
- SGCA (sarcoglycan alpha): IAGP from ClinVar PMID:12566530; IAGP from ClinVar PMID:25741868; IAGP PMID:8069911; 2 more
- SGCB (sarcoglycan beta): IAGP PMID:9631401
- SGCD (sarcoglycan delta): IAGP from ClinVar PMID:25741868; IAGP PMID:8841194
- SMCHD1 (structural maintenance of chromosomes flexible hinge domain containing 1): IAGP from ClinVar
- SYNE1 (spectrin repeat containing nuclear envelope protein 1): IAGP PMID:25091525
- TNF (tumor necrosis factor): IEP PMID:10235436
- TP63 (tumor protein p63): IAGP from ClinVar PMID:25741868
- TRAPPC11 (trafficking protein particle complex subunit 11): IAGP from ClinVar PMID:23830518
- TRIM32 (tripartite motif containing 32): susceptibility, IAGP PMID:11822024
- TRIM63 (tripartite motif containing 63): ISO PMID:24710205
- TTN (titin): IAGP from ClinVar PMID:24033266; IAGP from ClinVar PMID:25741868
- XK (X-linked Kx blood group antigen, Kell and VPS13A binding protein): IAGP from ClinVar PMID:25741868
- ZNF592 (zinc finger protein 592): IAGP from ClinVar PMID:25741868

Further genes annotated to more specific terms (222):
ACAN, ACTN2, ADCY5, AKAP6, ANO5, ANXA11, AP4M1, AQP4, ASAH1, ASTN2, ATL1, ATM, AVPR2, AXIN2, B3GALNT2, B4GAT1, BET1, BICD2, CACNA1S, CACNB1, CCL2, CD4, CDKN1A, CELSR1, CFTR,
CHCHD10, CLASP1, CLCN1, CNBP, CNTNAP1, COASY, COL12A1, COL3A1, COL4A1, COL4A2, COL7A1, CTSS, DCN, DDX3X, DES, DMPK, DNAJB4, DNAJB6, DNM2, DNMT1, DNMT3B, DOK7, DPM3, DSC2, DSP,
DUX4, DYNC1H1, EGF, ELAC2, ELN, EMD, FARS2, FAT1, FBN2, FHL1, FLAD1, FLNA, FLNC, FLNC-AS1, FOXRED1, FRG1, FRMD1, GAN, GDI1, GGPS1, GH-LCR, GIPC1, GJB1, GNE, GOSR2,
GSTT2, GTPBP1, GYS1, HARS1, HCFC1, HIF1A, HMGCR, HMGCS1, HMGN2, HNRNPA1, HNRNPA2B1, HNRNPDL, HSPA1B, HSPA4, IDH3G, INPP5K, ITGA7, JAG2, KIF1A, KIF1B, L1CAM, LAMA1, LAMA4, LDB3, LIMS2,
LOC123864065, LOC126806420, LOC126806421, LOC126806422, LOC126806423, LOC126806424, LOC126806425, LOC126806426, LOC126806427, LOC126806428, LOC126806429, LOC126806430, LOC126806431, LOC126806432, LOC126806433, LOC126859784, LOC126859921, LOC126861897, LOC126861898, LOC126863158, LOC129935182, LOC129935183, LOC129935184, LOC129935185, LOC129992585,
LOC130001338, LRIF1, LRP12, LUM, LZTR1, MATR3, MBNL1, MFN2, MHRT, MIR208B, MME, MMP9, MTAP, MTOR, MUSK, MYH6, MYH7, NKX2-5, NOG, NOS1, NOTCH1, NOTCH2NLC, NUDT2, NUTM2B-AS1, PABPN1,
PALLD, PARP10, PDE1C, PFKM, PIP5K1C, PITX2, PLA2G6, PLEC, PLIN4, PMP22, PMS2, PNKP, POGLUT1, POMGNT2, POMK, POPDC1, POPDC3, POSTN, PPARGC1A, PURA, RBFOX2, RILPL1, RNU4ATAC, RRM2B, RTN2,
RXYLT1, SCN11A, SCN4A, SFTPC, SGCG, SH3BP4, SH3TC2, SLC25A4, SLC26A4, SLC35D1, SLC9A6, SMN1, SMPX, SNUPN, SQSTM1, SRPK3, STAU1, STX1B, STXBP1, SUN1, SUN2, SYNE2, TCAP, TCOF1, TGFB1,
TIA1, TIMP2, TK2, TMEM43, TNNI3, TNPO3, TNXB, TOR1AIP1, TP53, TRIP4, TRPV4, TSPAN1, TTN-AS1, TYMP, USP9X, UTRN, VCP, VDR, VPS13D, VWA1, YPEL3, ZMPSTE24

Identifier: DOID:9884
Synonyms: muscular dystrophies; myodystrophica; myodystrophies; myodystrophy
Parent terms: is a myopathy
Child terms with annotated genes: congenital muscular dystrophy (53); oculopharyngodistal myopathy (4); autosomal recessive distal hereditary motor neuronopathy 7 (1); oculopharyngeal muscular dystrophy (6); distal myopathy (72); glycogen storage disease VII (2); Duchenne muscular dystrophy (16); limb-girdle muscular dystrophy (116); Emery-Dreifuss muscular dystrophy (23); facioscapulohumeral muscular dystrophy (24); myotonic disease (13); Muscular Dystrophy, Animal (4); Scapulohumeroperoneal Myopathy (1); Myopathy with Abnormal Lipid Metabolism (2); Vacuolar Neuromyopathy (2); MUSCULAR DYSTROPHY, CONGENITAL HEARING LOSS, AND OVARIAN INSUFFICIENCY SYNDROME (1); Becker muscular dystrophy (1)
